GO0060046 regulation of acrosome reaction
Homo sapiens, miEAA, miRWalk GO mature

microRNAs (9):
hsa-miR-1-3p, hsa-miR-122-5p, hsa-miR-124-3p, hsa-miR-128-3p, hsa-miR-155-5p, hsa-miR-15b-5p, hsa-miR-16-5p, hsa-miR-18a-5p, hsa-miR-484
